Organism: Homo sapiens
Source: Harmonizome dataset HPO Gene-Disease Associations
Set type: phenotype
Association: gene-phenotype associations by mapping disease genes to disease phenotypes
Measurement: association by data aggregation

Genes (39):
ABCC6, ACTA2, ADA2, ATP7A, BRAF, COL3A1, COL4A1, EFEMP2, ENG, EXT1, EXT2, FBLN5, FBN1, GAA, HLA-B, IL12B, LRP5, MED12, MLX, MYH11, MYLK, OFD1, PCNT, PKD1, PKP2,
PLOD3, PRKCSH, PRKG1, PTPN11, RAF1, RYR2, SEC63, SLC2A10, SMAD3, STAT3, TGFBR1, TGFBR2, TSC1, TSC2

Gene set: aneurysm
Abnormal outpouching or sac-like dilatation in the wall of an atery, vein or the heart. (Human Phenotype Ontology, HP_0002617)
Link: http://compbio.charite.de/hpoweb/showterm?id=HP:0002617
